# glycerol metabolic process

Organism: Candida dubliniensis CD36
Source: Gene Ontology annotations
Aspect: biological process
Evidence codes: IEA electronic annotation

The chemical reactions and pathways involving glycerol, 1,2,3-propanetriol, a sweet, hygroscopic, viscous liquid, widely distributed in nature as a constituent of many lipids.

Genes annotated directly (1):
- DAK2 (dihydroxyacetone kinase): acts upstream of or within, IEA

Further genes annotated to more specific terms (1):
- GPD1 (glycerol-3-phosphate dehydrogenase (NAD(+)))

Identifier: GO:0006071
Synonyms: glycerol metabolism
Parent terms: is a carbohydrate metabolic process; is a polyol metabolic process
Child terms with annotated genes: glycerol biosynthetic process (1)
